# 12509443-Table2

Organism: Homo sapiens
Source: Harmonizome dataset GeneSigDB Published Gene Signatures
Set type: PubMedID
Association: gene-PubMedID associations by PubMedID of publication reporting gene signature
Measurement: association by data aggregation

Genes (399):
ABCE1, ABR, ACADM, ACADSB, ACAP2, ACTR1A, ADAM9, ADIPOQ, ADK, AFF1, AGL, AKT1, AKTIP, ALG11, ANOS1, AP3M2, AQR, ARCN1, ARHGAP29, ARHGEF7, ARHGEF9, ARPC5, ASAP2, ATMIN, ATP1B1,
ATP2A2, ATP6V0B, ATP6V1E1, ATRX, AUH, B3GNT2, B4GALT3, BCL2L2, BCLAF1, BIRC2, BIRC3, BLZF1, BMP6, BNIP3, BPNT1, BRCA2, BRD2, BSN, BTAF1, BTN2A1, BUB3, BYSL, C7, CACYBP, CALU,
CASP7, CBLN1, CBX3, CCL11, CCL16, CCT2, CD164, CD302, CD36, CDC27, CDC42, CDC7, CDK2, CDKN2D, CEP350, CHSY1, COX17, CREBBP, CREG1, CRLF3, CRTAP, CSF2, CSNK1A1, CTF1, CUL3,
CXCR4, CYCS, CYP1B1, CYP51A1, DAZ1, DBT, DDX11, DDX18, DDX3X, DDX3Y, DELE1, DENND4B, DERA, DHRSX, DHX8, DIS3, DLEU2, DMTN, DMXL1, DUSP2, DYRK1A, E2F1, EDEM1, EDN3, EDNRB,
EEF2, EGR2, EHHADH, EIF1B, EIF2AK3, EIF3J, EIF4E, EIF4G3, ENC1, ESM1, EVI5, EZH2, F2R, F3, FAM20B, FAM216A, FAM3C, FCER1G, FCMR, FKBP4, FNDC3A, FOXJ3, FUT4, G3BP2, GABPB1,
GALC, GCA, GET1, GFI1, GLO1, GLS, GMFB, GNE, GNG10, GOLT1B, GOT1, GPC1, GRB10, GTF2A2, GTF2B, GYS2, HERC3, HIF1A, HIVEP2, HK1, HTT, ID2, IDH3A, IER3, IFI44L,
IFIT5, IFNA1, IFNAR1, IFNB1, IFT88, IGF1, IL10, IL10RA, IL12B, IL17A, IL1RAP, IL2, IL3, IL4, IL5, IL6, IMPA1, IQGAP1, ITGA2, ITGAV, ITPRID2, ITSN1, JUN, KBTBD11, KDR,
KIAA0040, KIAA0232, KIF11, KLF10, KLHL2, KLHL20, KMO, KNTC1, KPNA1, KRAS, KRR1, LARS2, LEPR, LEPROTL1, LIF, LMAN1, LPL, LRP8, LTA, M6PR, MADD, MARCHF6, MATN3, MBL2, MBTPS1,
MED14, MEF2C, METAP2, MICB, MLX, MMD, MMP1, MNAT1, MPP2, MRPL33, MTHFD2, MTM1, MTMR2, MTR, MYC, MYO1E, NAB1, NAV3, NCAM2, NEK4, NEURL1, NFE2L2, NFKBIA, NMT2, NOMO1,
NOVA1, NPTN, NR3C1, NR4A1, NR4A3, NR6A1, NSD2, NUAK1, OGDH, ORC6, OSGIN2, OSTM1, OTUD4, OXSR1, PAIP1, PCDHA6, PCK1, PDE4B, PDE7A, PDGFB, PDHX, PDLIM5, PER1, PEX1, PGK1,
PHACTR2, PIGN, PIK3CD, PJA2, PLAT, PLAU, PLCL1, PLK2, PLK3, PLOD2, POU6F1, PPP1R8, PPP2CA, PPP3CA, PPP3CB, PPP6R2, PRC1, PRELID3B, PREP, PRKX, PSMD10, PSMD12, PTBP1, PTK2B, PTPN1,
PTPRA, PTPRC, PWP2, RABIF, RAD21, RB1, RB1CC1, RBBP8, RCN2, REL, RGS16, RIPK2, RNF11, RNF14, RNGTT, ROR2, RUSC2, RYK, SC5D, SEMA3B, SERINC3, SERPINB2, SHOX2, SIRPB1, SIRT1,
SLC26A4, SLC2A1, SLC2A3, SLC30A9, SLC35A2, SLC39A6, SLC9A6, SLK, SMG7, SMN1, SNAP25, SNAPC3, SNX19, SPAST, SPTBN1, SRF, SRPK1, SRPRA, SRRM1, SRSF11, ST13, STAU1, STIM1, STIP1, STK17A,
STK3, STRN3, SUSD6, TACC1, TAF7, TBCC, TBP, TBX2, TCF12, TDG, THBD, THBS1, TIMM17A, TMEM243, TNF, TNFAIP6, TNFSF9, TOMM20, TOPBP1, TOX, TPD52, TPP2, TPR, TRAF4, TRAF5,
TRAPPC10, TRIM23, TRIM66, TRPM1, TSC22D2, TSNAX, TWIST1, TXNDC9, TXNRD1, UAP1, UBA2, UBAP2L, UBE2A, UBE2H, UBE2V2, UBE3C, UBL3, UGCG, UGDH, USO1, USP6, USP8, VAMP7, VBP1, VCAN,
VEGFA, VPS26A, VPS26C, VPS41, WBP4, WDR3, WDR37, WSB1, WTAP, XBP1, XPR1, YEATS4, YES1, YTHDC1, ZBTB1, ZBTB18, ZBTB43, ZBTB5, ZFX, ZMPSTE24, ZNF207, ZNF365, ZNF646, ZSCAN12

Study: PMID:12509443
Link: http://genesigdb.org/genesigdb/signaturedetail.jsp?signatureId=12509443-Table2
